Set: PMC2702319__F4
Species: Homo sapiens
Database: Harmonizome dataset PFOCR Pathway Figure Associations 2024
Description: Distributions of the orthologous gene groups containing duplicate genes that arose through 3R-WGD (shown as gray boxes) in the network diagrams (Pathway Figure Optical Character Recognition, )
Study: PMC2702319
Link: https://pfocr.wikipathways.org/figures/PMC2702319__F4.html
Set type: pathway
Association: protein-pathway associations extracted from figures in published literature
Measurement: association by literature curation

Genes (8):
ACLY CAMK4 CLYBL CS DLD DLST FH OGDH
